hsa-miR-3150a-3p
Homo sapiens, Harmonizome dataset TargetScan Predicted Conserved microRNA Targets

Link: http://www.targetscan.org/cgi-bin/targetscan/vert_70/targetscan.cgi?mirg=hsa-miR-3150a-3p
Set type: microRNA
Association: target gene-microRNA associations predicted using conserved miRNA seed sequences
Measurement: association by computational motif search

Genes (222):
COP1, XIAP, RBM25, CSNK1A1, SHC1, CCDC9, FBXL14, ANGPTL6, GIGYF2, TLN1, PEX5, SRGAP3, TSC22D3, WDR48, AGAP2, EGLN2, SUMF1, TMTC3, SYP, NEUROD2, PSD, SLC35A2, CYFIP2, PCDHGA12, PCDHGA11,
NYAP1, DCAF8, PCDHGB4, PCDHGA6, ZNF618, NRL, PCDHGC5, PCDHGC4, PCDHGC3, PCDHGB6, LZTS3, PCDHGB2, PCDHGB1, PCDHGB7, PCDHGB5, PCDHGA8, ARHGAP39, STIM1, UBTF, PCDHGB3, PCDHGA10, ZDHHC18, PCDHGA9, PCDHGA2, APH1A,
PCDHGA5, PCDHGA4, PCDHGA7, PCDHGA1, PCDHGA3, XKRX, HOXB6, SF1, CHD3, SPRY3, RBM14, CPSF7, SRGAP2, SPEG, STAU1, ATXN7L3B, GSPT1, SLC16A2, VAT1, MAP3K11, BSDC1, RABIF, PHC2, RHOG, TRIM66,
MRO, PTPN11, RHOQ, VAMP2, LIMK1, TEX261, PLEKHG6, PLPP6, BRD2, GPRIN1, CIDEB, PRKACA, FBRS, BCL2L2, CENPB, NNAT, TBC1D5, RETREG3, CCDC97, SMPDL3B, ZNF740, MBD2, IL16, PSMD8, CHRNA10,
KCNH4, S1PR2, MBD6, HNRNPD, ELK1, CCL22, PFN2, VASH1, ZNF219, LIMK2, RBBP4, AP4E1, SEMA6B, CENPO, YLPM1, FSD1, SLC7A14, CRTAP, AP3B2, SYNGAP1, GABRP, PSTPIP2, PRX, PCNX1, FGB,
BMERB1, C20orf203, MAFF, BACH2, GPR3, TBC1D25, STIMATE, MIP, RBM24, TNF, CNOT3, TCF19, EDARADD, TRARG1, LHX6, ELAVL3, CDS2, MAP1A, C2CD2L, LIMD2, ANKFY1, ZNF207, UBE2Q1, CYGB, MN1,
CPLX2, SCN4A, RD3, MYLK2, LRRC32, FOXK1, SLC38A5, PXDC1, CADM3, CREB3L2, NGFR, GPR180, ATXN7L3, SLC34A2, DOK4, DCHS1, AHCYL2, CDK5R2, MBNL3, SERPINE1, EHD2, PDE1B, ADCY6, RNF40, USP12,
EXTL3, ETNK1, SZRD1, STN1, CNNM4, TNRC6B, PADI2, CBL, TEAD1, USP2, DNAJB2, RANBP10, DCX, BAHD1, WASF2, PSD3, TPRG1, GPD1, SNPH, NECTIN2, OTULINL, SLC30A3, GATAD2B, GABRA4, CCDC149,
FOSL2, HIPK2, TSPYL5, INO80D, SYT2, VPS53, BTRC, TMOD2, COL4A4, NFASC, RRP15, FBXL18, FIGNL2, ATXN1L, RC3H1, DDHD1, SLC36A1, SH3PXD2A, EEIG1, MNT, ANKRD52, CACNA1E
